Organism: Homo sapiens
Source: miEAA, miRTarBase mature

microRNAs (13):
- hsa-let-7b-5p
- hsa-miR-101-3p
- hsa-miR-149-5p
- hsa-miR-16-5p
- hsa-miR-17-3p
- hsa-miR-3606-3p
- hsa-miR-513a-3p
- hsa-miR-513c-3p
- hsa-miR-607
- hsa-miR-615-3p
- hsa-miR-671-5p
- hsa-miR-877-3p
- hsa-miR-877-5p

microRNA set: NACA
